# increased left ventricle diastolic pressure

Organism: Mus musculus (genes given as human orthologs)
Source: Harmonizome dataset MPO Gene-Phenotype Associations
Set type: phenotype
Association: gene-phenotype associations from phenotyping studies of knockout mice
Measurement: association by various assays depending on phenotype

increase in the pressure in the left ventricle between heart beats when the heart is relaxed (Mammalian Phenotype Ontology, MP_0003819)

Genes (11):
ATP2A2 SLC8A1 MUS81 NDUFS6 HSPB8 TERC TTN ITGB3 DNM1L TIMP1 LEPR

Link: http://www.informatics.jax.org/searches/Phat.cgi?id=MP:0003819
